Gene set: Monostotic fibrous dysplasia ORPHA:93277
Species: Homo sapiens
Database: Enrichr library Orphanet Augmented 2021
Set type: genes associated with a disease
Resource: http://www.orphadata.org/

Genes (101):
ABCA3 ADGRB2 AGPAT1 AKT1 ANKRD13B ARHGAP33 ATN1 ATXN2L B4GALNT4 BAG6 BCL9 BRSK1 BTBD2 C1QL1 CACNG4 CADM4 CALM3 CAMK2N2 CAPNS1 CDH24 CDK16 CERS1 CHERP CIZ1 CNIH2
CTXN1 DBNDD1 DLG4 DLGAP4 DVL3 EEF1A2 EFNB3 EVI5L FAM171A2 FOXO6 FOXP4 GDI1 GIT1 GNAS GNB1 GSK3A GTF2IP4 HCN2 KIF3C KLC2 LSM14B MAGED2 MAPK8IP1 MAZ MEN1
MLLT1 MTA1 MTSS2 NLGN2 NRSN2 PACS2 PCBP4 PIK3R2 PIP5K1C PNMA1 PPDPF PRKACA PRKCSH PRR12 PRR36 PRRC2A PRRC2B PTMS PTOV1 PTPA RAB11FIP3 RAB3A RAI1 REPIN1 RNF208
SCAF1 SCAMP5 SELENON SOX12 SPINDOC SREBF2 STRN4 TAF6 TCEA2 TESK1 TMEM94 TNPO2 TRIM28 TSC2 TTYH3 UBA1 UBQLN4 ULK1 USP11 VEGFB VPS37D WIZ ZBTB12 ZMYM3 ZNF358
ZNF768
